GO term: protein localization to cilium
Species: Canis lupus familiaris
Database: Gene Ontology annotations
Description: A process in which a protein is transported to, or maintained in, a location within a cilium.
Identifier: GO:0061512
Parent terms: is a protein localization to organelle
Child terms with annotated genes: protein localization to non-motile cilium (11); protein localization to motile cilium (4); protein localization to ciliary membrane (10); protein localization to ciliary inversin compartment (1); protein localization to ciliary transition zone (8)
Aspect: biological process
Evidence codes: IBA biological aspect of ancestor; IEA electronic annotation; ISS sequence or structural similarity

Genes annotated directly (2):
- RAB11A (RAB11A, member RAS oncogene family): involved in, ISS; IEA
- RAB8A (RAB8A, member RAS oncogene family): involved in, ISS

Genes annotated directly: involved in, IBA; IEA (9):
BBS1, BBS4, IFT20, LOC119869086, TTC21A, TTC21B, TULP1, TULP2, TULP3

Genes annotated directly: involved in, IEA (13):
FAM149B1, CEP78, TUB, DNAAF11, IFT56, MICALL1, ATP6V1D, IFT122, IFT140, ARL3, RAB11FIP3, WDR35, EHD1

Further genes annotated to more specific terms (25):
- TMEM107 (transmembrane protein 107)
- ARRB2 (arrestin beta 2)
- BBIP1 (BBSome interacting protein 1)
- TCTN1 (tectonic family member 1)
- SPATA7 (spermatogenesis associated 7)
- ARL13B (ADP ribosylation factor like GTPase 13B)
- WDR19 (WD repeat domain 19)
- EXOC4 (exocyst complex component 4)
- GGA1 (golgi associated, gamma adaptin ear containing, ARF binding protein 1)
- A0A8I3PRD2
- GPR45 (G protein-coupled receptor 45)
- NPHP4 (nephrocystin 4)
- A0A8I3PWR9
- PCARE (photoreceptor cilium actin regulator)
- DNAH11 (dynein axonemal heavy chain 11)
- TRIP11 (thyroid hormone receptor interactor 11)
- ZDHHC3 (zinc finger DHHC-type palmitoyltransferase 3)
- MAPK15 (mitogen-activated protein kinase 15)
- EXOC7 (exocyst complex component 7)
- RPGR (retinitis pigmentosa GTPase regulator)
- ODAD4 (outer dynein arm docking complex subunit 4)
- RABEP1 (rabaptin, RAB GTPase binding effector protein 1)
- INVS (inversin)
- EFCAB7 (EF-hand calcium binding domain 7)
- CC2D2A (coiled-coil and C2 domain containing 2A)
